Organism: Mus musculus
Source: singleCellBase
Tissue: Embryos

Markers, PMID 31626770 (2):
Gapth, Ppia

Cell type: Te, Embryos
Papers: Generation of Blastocyst-like Structures from Mouse Embryonic and Adult Cell Cultures
